NALM1
Homo sapiens, Harmonizome dataset CCLE Cell Line Gene Expression Profiles

disease: leukemia, chronic myeloid (Cell Line Ontology, CLO_0007937)

Set type: cell line
Association: gene-cell line associations by differential expression of gene across cell lines
Measurement: gene expression by microarray

High expression (532):
SH2D3C, TCL6, HECW1-IT1, HIVEP2, LOC283693, VPREB3, HPS4, RAG1, ARL11, LINC00427, TBC1D10C, IGHV3-9, NIBAN3, VPREB1, HCG27, GAB1, LEMD3, CDK9, ZNF700, TOP2B, ZNF439, RSBN1, BLNK, CMTM8, ADPRM,
HMHB1, ATP4B, EFCAB5, NRN1, STIM2, PAN3, RPTOR, SOCS2, TSPOAP1, VENTX, ARMH1, LOC728175, ZNF763, PAN3-AS1, TTC7A, KMT2E, KCNA5, ZNF548, CNOT8, QRSL1, FHIT, EBF1, TSC22D4, SPACDR, CHST15,
TRAF3IP2, BARD1, CD19, MME, ZNF491, SNX32, WDPCP, SH2D4B, NR3C1, CEP152, FLJ38717, TTF1, IGLL1, TAS2R5, ABCD4, KCNMB1, ANP32A-IT1, EVI2B, ZNF771, SUGP2, OFD1, PITPNM2, DCLRE1C, SCARF1, AHSA2P,
TARBP1, IGHV3-23, ZNF608, ZNF22-AS1, NOP53, ATRNL1, BCL11A, IGHV1-69, KANK3, CARINH, MSH6, FNBP4, C19orf18, NR2C2, ZNF592, LIG4, FPGS, ZNF69, ZNF566, IRGM, PPIP5K2, H4C1, LOC100507140, PTK2B, SUN2,
DOK3, SPATA42, LOC100128751, MTF2, SSBP2, C1orf54, ELOVL5, NFATC3, STARD9, PFKL, NRIP1, TBC1D14, APBB1IP, ZNF767P, STK38, SLTM, LCN10, TCF12, LOC100130503, TMEM221, TUT4, ABHD18, DENND3, C3orf62, DNTT,
BMP2K, VPS13A, DGKE, ZNF501, SEC63, CAPSL, LOC100652768, TXNDC12, FBRSL1, GIMAP4, IRAG2, PARP15, ZNF70, GRK2, NEURL1B, HCG22, CEACAM21, H2BC3, RFX7, INO80, TRIM38, ZNF276, VWCE, LINC00494, ALDH5A1,
CIAO3, PABIR3, SEMA6C, PHLPP1, ADGRA3, FAM216B, TICRR, PGGHG, TSGA10, PRKD2, RPL22, FLJ35816, SMARCD2, CMTM2, TBX21, NGLY1, RCSD1, HCG26, ATF5, CHD1, LEF1, ME3, ZNF551, SCML2, HLX,
LOC100506459, SNX2, EDEM1, P2RX1, SCARNA17, LRRC8C, ZNF160, PIK3AP1, ZCCHC7, DDN, TAFA1, FOXP1-IT1, FRMD4B, DKFZP586I1420, KLHDC1, NDUFB4, LAPTM5, LOC100506606, PLEKHG4B, HNRNPA3, SBF2, SCMH1, ARID5A, PCDH12, LRP5L,
RASD1, ANKRD26P3, NUB1, PDE4A, UBQLNL, ZNF184, WDR86, RCBTB1, MAN2C1, ANGPTL6, TCL1B, YJEFN3, HSH2D, MT1X, PHF11, MYCBP2, ASXL2, DAZL, FBXW4P1, TBC1D5, XPNPEP2, EEF2K, SRBD1, CEP68, ZNF497,
TTC31, TRIM78P, TMIE, UBA7, PPP1R18, FAM111A, GIMAP2, NME8, VSIG10, QTGAL, CTC1, NKAIN4, LINC00163, RBM5, ZBED3, HERC5, TLE4, BEST3, WT1-AS, GH1, ARID1B, KDM5A, CSH1, NKTR, POLH,
ZNF766, NBEAL2, AMY2B, H2BC8, CCND3, SLFN11, MILR1, SLFNL1, MPO, GTF3C5, IDUA, THUMPD2, VPS13C, IL7R, AIRE, ZNF136, TEP1, POLR1A, RRN3P3, EDA2R, CMAHP, ZNF107, MIER3, LRIG2, CLEC11A,
ZNF555, LRRC70, CCDC81, MACROH2A1, NRM, SLC35E3, SLIT2, SMCR5, ZNF33A, MIR600HG, LOC153684, DGKA, ATP8A1, COX6A2, JMJD1C, FBXO41, MC3R, EVI2A, CYBC1, N4BP2L2-IT2, LOC100133039, TMPRSS12, LCN8, STAC3, LILRA2,
CELF6, UPF2, PARP16, ANKRD28, TAS2R4, ERG, MDM4, NLRP12, RASSF2, LUC7L2, FAM184B, DEAF1, MXD3, LRFN1, TASL, ARRDC2, RB1, SLC7A6, TTC39C, TRPM2, AAK1, ZC3H12D, SIN3A, UBXN1, OTX2-AS1,
TCL1A, IGHD, DCANP1, PIDD1, CLEC2D, NOG, GANC, NOD1, ZNF169, MT1G, ZGRF1, SNHG32, ADAM1A, SERHL2, RTF1, RMND5A, ANKRD13D, MYB, SF1, ADARB2-AS1, ZRANB2, YPEL1, DNAH1, RAG2, PBRM1,
MARF1, SLC25A25, STK33, HESX1, C1QTNF4, DRAXIN, PUM2, OPALIN, L3MBTL1, CBFB, VPS39, MYOCD, SBF1, ZMAT3, ZNF224, C19orf81, LINC02909, PRRT2, SREK1, ZBTB49, CD52, AQP8, CARNS1, TAPT1, ZNF91,
INSC, TIFAB, SPPL2B, CRADD, SUSD3, CREBZF, ABHD17B, LOC284600, BLOC1S6, TMEM106A, ZNF879, PIK3CD, PDCD7, IFNK, ZNF22, RPL3, APPL1, SLC22A16, MLXIP, MEF2A, S1PR4, ASB17, KHDRBS3, GIMAP6, ZNF654,
PTGER4, AEBP1, LOC100505564, R3HDM1, LDLRAD4, MEF2C, L3MBTL3, ZNF681, RNF44, ENGASE, PMS1, H2AC17, TRAPPC2, ZFHX3, MSRA, LPIN2, APAF1, VIPR2, BNIP2, FLJ16779, MYRIP, LOC100130458, MEF2D, FAM151A, ABCA9,
STK26, ZBTB44, TRMT13, ROCK1, DLEU2, FLT3, CHD3, HMGB1, ULK4, PTGR3, TFIP11, CIC, REV3L, HELZ, RABEP1, EIF2AK3, AUTS2, CRAMP1, SCML4, GBP4, SAP25, TRIM22, FAM193B, CELF2, RUNX1-IT1,
ZKSCAN8, LOC100130691, VPS36, ZNF137P, SLC25A41, CROCCP2, FLI1, SYNE3, ZNF93, NACA2, MBNL3, FOXO1, SNHG7, SRSF5, KDM3B, PIK3CA, RPS6, CLTC-IT1, CENPC, PTGDR, SNHG29, FAM193A, FAM76B, CREB1, GRAMD1A,
IFNA10, PPM1F, ZNF337, CALHM6, MYH3, B3GNT2, ATG16L2, GBA3, NKG7, CCDC14, TRABD, RPS11, ZNF559, CLEC4A, KDM2B, PXK, PRP4K, NLRX1, AGPAT4-IT1, RPLP2, RNASEH2B, ZFP3, GAB2, USP34, MFSD8,
DPEP2, GIMAP7, HNRNPA1, EFCAB13, CPNE2, ARPP21, PHF2, ARIH1, SPTA1, LINC00528, TIA1, ZNF292, FHIP2A, MDM2, DENND6A, EMB, INSR, EBLN2, CYFIP2, TRAV13-1, C21orf58, OSCAR, SCAND2P, SNHG3, WDR37,
LINC00342, DEPDC5, HCRTR2, TBC1D4, PRKX, CARD8, ATXN7

Low expression (266):
DHX57, SDHAF1, SNHG11, SEC61G, EMC7, SLC19A2, ATPAF1, PPID, TBL2, NOP10, MRPL58, MORN2, ATP6V0A1, YKT6, COA3, NDFIP2, C8orf82, LACTB, CLTA, GXYLT1, ZNF697, CFAP126, RAC1, DDX56, TMED4,
ACVR2A, ADCY8, FGF16, CDRT15L2, FUNDC1, GFRA1, ZSCAN9, TRAV23DV6, YAE1, DTD1, NDFIP1, CARMIL3, PSMG3, NAPEPLD, CREB3, EIF6, EMC4, NBR1, PPP1R3F, ABHD11, CLN5, RXYLT1, DNPH1, TRMT5, PPP4R3C,
CHMP5, HUS1, RALA, THBS2, TEX41, TLE3, LOC100507419, OTUD7B, TCTN2, CRCP, SLC39A1, MREG, GGACT, CHLSN, HNRNPLL, MYO1C, THAP10, TEX30, APBB1, ADH6, PEX11A, STYXL1, SIAH3, LINC00487, GNPDA1,
C1orf122, PIP4K2C, LOC440981, CAPN2, ADCY1, HINT2, COPG1, LOC90784, GAS2L3, MORC4, AACS, LTBR, MRPL32, RAMP2, TUBG2, SLC25A51, ANAPC11, SLC35E1, MEIS3, PRB4, IFT172, HEMK2, KRR1, ZNF562, NDUFB6,
RGS11, NOC3L, PLD2, CDC42BPB, PEX7, IL10, KDELR2, RYK, MORN4, PCDHB18P, KRT13, TPTE2P6, PDIA5, C17orf58, STOML2, VPS37D, TBC1D12, RHBDD2, UQCC2, IL1RAPL1, RNF121, RTL6, IL17C, VCP, SPAG16,
PANX3, SRD5A3, ANXA5, KIF3B, ATP1B1, TCTN1, SIGMAR1, NICOL1, PDIA3, RGS2, ACP2, C1GALT1C1, ST7, TRPM5, ARMCX5-GPRASP2, ZXDA, HPF1, BCAS2, TOMM5, PCDHGB6, LOC100505592, BTG3, DNASE2B, ST7-AS1, NXN,
DNAH14, ZFAND2A, TOGARAM2, NDUFA8, CDC14B, GRHPR, ZNF385C, DHCR24, MDH2, UBD, CCDC47, B9D1, EMC10, RARS1, AMHR2, LACTB2, DST, HEATR5A, STXBP5, SH3GL1, AP1S1, NPHS1, LINC00467, PSG2, EMILIN3,
ARMCX5, BUD23, POR, GLYATL2, TEX26, STRAP, RAB1A, ATOX1, BMAL1, TRIM32, ZDHHC21, PLGRKT, PIERCE1, DSTN, GLRX2, TTPAL, MIMS2, SOCS3, LOC100506368, PCBD1, C11orf24, ASPH, PVR, BCL7C, SURF4,
GGH, CA5B, PSMB5, NUDT2, PSD, RIPPLY2, DHRS7, TTC38, COQ3, RTL5, SERPINA10, IQCE, CCNB1, DAD1, TSPYL6, HLCS, ENTPD7, MGC16025, FTHL17, SPDYE1, TEF, TP53I3, SRPRB, PINK1, TPCN1,
SLC30A9, SOX30, TEAD1, APTX, PEA15, IL20RB, TMC7, PDLIM5, CCKBR, ZNF596, PRR32, UGGT2, ZNF205, ZDHHC14, PECR, PIGT, COPS7A, CCDC8, HOXA13, LANCL2, POLD2, EFNA2, MTNR1B, AMZ2P1, MRPL33,
ZNF30, NDUFS1, MAGI2, MTX3, NACC2, TUBB6, INTS4P1, VAV2, SGCB, KLHL27, TACO1, EXT1, BOLA3, SEM1, TMEM14A, MPV17L2
